Organism: Rattus norvegicus
Source: Alliance of Genome Resources disease annotations
Evidence codes: IEA electronic annotation

Associated genes (4):
- Gja1 (gap junction protein, alpha 1): implicated via orthology, IEA based on GJA1 (Hsa)
- Gjb3 (gap junction protein, beta 3): implicated via orthology, IEA based on GJB3 (Hsa), Gjb3 (Mmu)
- Gjb4 (gap junction protein, beta 4): implicated via orthology, IEA based on GJB4 (Hsa)
- Perp (p53 apoptosis effector related to PMP22): implicated via orthology, IEA based on PERP (Hsa)

Further genes annotated to more specific terms (5):
Trpm4, Krt83, Kdsr, Ap1s1, Krt87

Disease: erythrokeratodermia variabilis
A skin disease that is characterized by areas of sharply demarcated, brown hyperkeratosis and has material basis in mutations in genes encoding for connexin channels proteins in the epidermis.
Identifier: DOID:0050467
Synonyms: EKV; EKVP; erythro et keratodermia variabilis; erythrokeratodermia figurata variabilis; erythrokeratodermia variabilis et progressiva; Mendes De Costa syndrome
Parent terms: is a monogenic disease; is a keratosis; is a Erythema; is a Genetic Skin Diseases
Child terms with annotated genes: MEDNIK syndrome (1); erythrokeratodermia variabilis et progressiva 2 (1); erythrokeratodermia variabilis et progressiva 3 (1); erythrokeratodermia variabilis et progressiva 4 (1); erythrokeratodermia variabilis et progressiva 5 (2); erythrokeratodermia variabilis et progressiva 6 (1); erythrokeratodermia variabilis et progressiva 1 (1)
